# proprioception

Organism: Danio rerio
Source: Gene Ontology annotations
Aspect: biological process
Evidence codes: IMP mutant phenotype

The series of events by which an organism senses the position, location, orientation, and movement of the body and its parts. Proprioception is mediated by proprioceptors, sensory nerve terminals found in muscles, tendons, and joint capsules, which give information concerning movements and position of the body. The receptors in the labyrinth are sometimes also considered proprioceptors.

Genes annotated directly (1):
- otog (otogelin): acts upstream of or within, IMP PMID:32937099

Identifier: GO:0019230
Parent terms: is a sensory perception; part of neuromuscular process controlling posture
